# proton-transporting two-sector ATPase complex, catalytic domain

Organism: Danio rerio
Source: Gene Ontology annotations
Aspect: cellular component
Evidence codes: IEA electronic annotation

A protein complex that forms part of a proton-transporting two-sector ATPase complex and catalyzes ATP hydrolysis or synthesis. The catalytic domain (F1, V1, or A1) comprises a hexameric catalytic core and a central stalk, and is peripherally associated with the membrane when the two-sector ATPase is assembled.

Genes annotated directly (1):
- atp6v1e1a (ATPase H+ transporting V1 subunit E1a): part of, IEA

Further genes annotated to more specific terms (6):
- atp6v1ab (ATPase H+ transporting V1 subunit Ab)
- atp6v1c1a (ATPase H+ transporting V1 subunit C1a)
- atp6v1c1b (ATPase H+ transporting V1 subunit C1b)
- atp6v1c2 (ATPase H+ transporting V1 subunit C2)
- atp6v1g1 (ATPase H+ transporting V1 subunit G1)
- atp6v1h (ATPase H+ transporting V1 subunit H)

Identifier: GO:0033178
Parent terms: is a membrane protein complex; part of proton-transporting two-sector ATPase complex
Child terms with annotated genes: proton-transporting V-type ATPase, V1 domain (7)
